# positive regulation of ubiquitin-dependent protein catabolic process

Organism: Sus scrofa
Source: Gene Ontology annotations
Aspect: biological process
Evidence codes: IBA biological aspect of ancestor; IEA electronic annotation; ISS sequence or structural similarity

Any process that activates or increases the frequency, rate or extent of ubiquitin-dependent protein catabolic process.

Genes annotated directly (4):
- CLU (clusterin): involved in, IEA; ISS
- CCDC22 (coiled-coil domain containing 22): involved in, IBA; IEA
- BCAP29 (B cell receptor associated protein 29): involved in, IBA
- BCAP31 (B cell receptor associated protein 31): involved in, IBA; IEA

Genes annotated directly: involved in, IEA (11):
FBXW7, EGF, TRAF7, LAPTM5, CDK1, PLK1, ATXN3, PTK2B, RNF139, L3MBTL3, HERPUD1

Further genes annotated to more specific terms (48):
DDA1, RBX1, DVL1, PIAS1, MTOR, DET1, TF, CSNK1D, HSPA1A, LRRK2, PSEN1, DDRGK1, TRIB2, CCDC6, CSNK1E, FBXW8, AXIN2, RAD23A, NOP53, CDC20B, PLK3, STUB1, CDC20, HAMP, PABIR2,
RNF180, DAB2, USP5, NUB1, SH3RF2, PAQR3, TRIB1, CBFA2T3, PRICKLE1, AXIN1, SIRT2, MDM2, GSK3A, SIRT6, COP1, SOCS4, HSPA1B, VCP, NKD2, RACK1, SOCS5, PSMD10, PABIR1

Identifier: GO:2000060
Parent terms: is a positive regulation of protein catabolic process; is a regulation of ubiquitin-dependent protein catabolic process
Regulates: positively regulates ubiquitin-dependent protein catabolic process
Child terms with annotated genes: positive regulation of proteasomal ubiquitin-dependent protein catabolic process (50)
